microRNA set: microtubule cytoskeleton organization
Species: Mus musculus
Database: miEAA, miRPathDB GO Biological process mature

microRNAs (9):
- mmu-miR-1306-5p
- mmu-miR-142a-5p
- mmu-miR-1932
- mmu-miR-206-3p
- mmu-miR-222-3p
- mmu-miR-450a-5p
- mmu-miR-466b-5p
- mmu-miR-466c-5p
- mmu-miR-466o-5p
